Organism: Homo sapiens
Source: Enrichr library COVID-19 Related Gene Sets 2021
Set type: gene sets from coronavirus studies: infection signatures, host interactors and screen hits
Resource: https://maayanlab.cloud/covid19/

Genes (462):
NAA50, SFT2D1, CDH17, CLDN12, SLC25A46, P4HA1, TIPRL, TRAM1, NFAT5, CCNG1, NAA15, SNX14, SLC38A2, SOS2, ALG8, SNTB1, ZNF92, CUL4B, SEC24B, CPLX2, NCKAP1, FBXL17, RNF103, TTC14, ELMOD2,
IPO7, RTN3, PPTC7, YTHDF3, BZW1, IREB2, ETAA1, ZBED5, TMED2, EMB, UBXN2B, CDK2AP1, AHR, LIPA, PDE3A, TMEM9B, KRAS, TRIP11, MOB1B, HSD17B12, PPA2, SH3BGRL, DMXL1, LRRC8B, ZNF302,
SLC30A5, KIF5B, GXYLT1, PAPOLA, SCOC, LYSMD3, RAP2A, YIPF6, SUCO, IL6ST, UFM1, EXOC6, SLC17A5, SLC25A36, FGL1, SDCBP, FKTN, PERP, PTBP3, SLC7A11, CTBS, RAB18, JKAMP, TP53INP1, PON2,
PPP6C, VCPIP1, MBTPS2, SYT13, HPGD, PREPL, SLC35F5, ATP7A, RAP1GAP, PRKACB, RNF11, LPGAT1, ZNF655, ACSL4, RHOT1, GULP1, IDI1, BIRC2, NEBL, GINM1, PHF6, TRPC6, NRAS, KDELR3, CAPZA1,
RAB2A, GMCL1, CPD, KLF3, TMEM230, CLIC4, FLVCR1, ANXA13, SLC38A1, TMBIM6, SERP1, NAE1, TMED5, POT1, ERGIC2, STT3B, ZBTB1, RPS6KA3, NRIP1, GPR160, BACH1, CREG1, UBE2G1, ATP11B, DDIT4L,
FMNL2, SOAT1, SMAD5, SNX13, TRAPPC6B, PPP1CB, RHOQ, TGOLN2, LCOR, RDH10, SAMD8, CCSER2, PLXNA2, SLC44A1, PPP2R5E, ZNF770, TBXAS1, SERINC1, SCYL2, ABCA5, STS, MBNL1, EXOC5, SPCS3, TMEM144,
TDP2, MON2, GPX2, PDE4B, EIF1AX, CASD1, NDRG1, UBE2W, EDEM3, PLSCR4, SIKE1, MGAT4A, DPY19L1, ASAH1, G3BP2, GNPDA2, SERINC3, WWP1, UHMK1, LAMP2, ZFC3H1, IFITM10, FKBP1A, MAGT1, EIF4EBP2,
SLC12A2, MAN2A1, FBXO45, AGPAT5, TRPM7, HNRNPA1, YWHAG, DESI2, INSIG1, FBXO11, TMED10, PPP3R1, EIF3J, SCARB2, GPR180, DEPTOR, NIPA2, RIOK3, STARD4, NR1D2, RNF139, PTGES3, ATL2, DNAJC10, PLEKHH2,
CES1, AP5M1, TM9SF3, PAXBP1, FAM91A1, UBE3A, SLC18A2, CHPT1, GOLPH3, FAM8A1, PURA, SMIM15, EGLN1, TSPAN13, NUDT21, RBAK, DNAJB14, PDE4D, LNPEP, SLC46A3, MGST1, FGA, OSBPL8, TMEM106B, ELK4,
STK17A, CMTM6, ABHD13, MINPP1, CD58, CISD2, CCNG2, SPPL2A, DOCK11, TBL1XR1, MAP9, ATG4C, FZD5, PPCS, TBC1D12, ITFG1, CD55, CCNC, RHOBTB3, TMEM184C, LCLAT1, ITGA6, FBXW2, FLRT3, CNEP1R1,
SLC35A3, ZMAT3, MMGT1, KDELR2, DCUN1D4, MFSD1, SEL1L, RAD17, DPY19L4, CGGBP1, MEGF9, SLC6A15, SLC16A1, LRRC58, SRP9, CALU, SSR3, RNF144B, ITM2B, NDFIP2, GNG12, ANKRD12, SCAMP1, UBXN4, CEBPG,
TM9SF2, XPO1, RRAGC, LMBRD2, PDK4, WDR26, ZBTB33, MUC13, RAPH1, PTEN, GHITM, FAM135A, DCUN1D1, S100P, CYP51A1, ZNF780B, CCPG1, CNOT6, POC1B, TMEM245, DERL1, ST8SIA4, LGR4, ZNF780A, PFN2,
RAB22A, VPS13C, TMEM123, IFNAR1, PTP4A1, DSTN, TPP1, NAMPT, SLC39A9, CMPK1, CPNE3, RNASEH2B, SLC40A1, TNPO1, LMAN1, GUF1, ZNF518A, JMY, PPP2R5A, SYPL1, ATP6AP2, PCYOX1, TGFBR1, RB1CC1, DCP2,
ARMC10, TTC3, LMBR1, MED21, ARRDC3, CEACAM1, GMFB, CBFB, NAA30, GNA13, PHTF2, CDC27, TOX3, PAPSS2, IKBIP, KPNA3, FOXN3, SOS1, ARHGAP5, ZMPSTE24, ATOSA, LGALS8, SLITRK6, POMP, AKAP9,
FAM220A, HAUS3, REEP3, SNX3, ZBTB41, ARPP19, TAOK1, TMEM87B, BAG4, YAP1, SYCP2, THAP5, HECA, AGFG1, TMEM167A, YIPF4, ATM, TFPI, STEAP2, TMED7, BBS10, TMTC3, PICALM, FEM1C, CD164,
AP3S1, RB1, DCAF10, KCNE4, EMC7, ABCD3, TMEM33, RNF14, HK2, WSB2, CP, MCOLN3, RAB14, GOLT1B, NEK7, TMEM135, PCMTD1, CD46, SSR1, ELOVL5, GEN1, SERINC5, BLTP3B, GNAI1, FGG,
BNIP3L, CRLS1, C4BPA, ATP13A3, NDFIP1, PTGS2, RAB6A, OSTM1, MUC5B, BTBD1, FAM107B, CFL2, TRAPPC8, TTN, SLC7A2, CA12, PURB, RBPJ, CDC50A, HEXB, CNIH4, SACS, NIPA1, UGGT2, KPNA4,
GLRX2, LONRF1, SGCB, EPM2AIP1, BCAT1, ARRB1, AGR2, ERRFI1, KATNBL1, RWDD3, GNPNAT1, LPP, ERLEC1, PDLIM5, MIB1, CNTN1, NCEH1, MSMO1, QSER1, YIPF5, SLC38A6, PPP2CB, RANBP6, DNAJC3, FBXL3,
MAPK1IP1L, ARL8B, RYBP, UBE2D3, SEC24A, ACER3, ETNK1, AZIN1, RAB1A, DDAH1, PIK3C2A, CUL5

Gene set: 500 genes down-regulated by SARS-CoV-2 in A549-ACE2 cells from GSE154613 RS504393
Study: GSE154613
